3-demethylubiquinol 3-O-methyltransferase activity
Canis lupus familiaris, Gene Ontology annotations

Catalysis of the reaction: a 3-demethylubiquinol + S-adenosyl-L-methionine = a ubiquinol + S-adenosyl-L-homocysteine + H+.

Identifier: GO:0061542
Synonyms: 3-demethylubiquinol-n 3-O-methyltransferase activity
Parent terms: is a O-methyltransferase activity; is a S-adenosylmethionine-dependent methyltransferase activity
Aspect: molecular function
Evidence codes: IBA biological aspect of ancestor; IEA electronic annotation

Genes annotated directly (1):
- COQ3 (coenzyme Q3, methyltransferase): enables, IEA; IBA
